Curated Gene Ontology annotations of one organism
Evidence codes: ISS sequence or structural similarity

host cell Golgi apparatus (cellular component, GO:0044177)
- U44 (Tegument protein UL51 homolog): located in, ISS

host cell cytoplasm (cellular component, GO:0030430)
- U44: located in, ISS
- U31 (Large tegument protein deneddylase): located in, ISS

host cell nucleus (cellular component, GO:0042025)
- U31: located in, ISS

membrane (cellular component, GO:0016020)
- U24 (U24 protein): located in, ISS

viral tegument (cellular component, GO:0019033)
- U44: located in, ISS
- U31: located in, ISS

cysteine-type deubiquitinase activity (molecular function, GO:0004843)
- U31: enables, ISS

Organism: Human herpesvirus 7 strain JI
